# hyohyoideus

Organism: Danio rerio
Source: Alliance of Genome Resources curated wild-type expression
Aspect: zebrafish anatomy

Is a ventral,paired hyoid muscle that inserts at the most anterior basibranchial and also at the posterior ends of the ceratohyals and functions in jaw closure.

Genes expressed here (19):
- actn3b (actinin alpha 3b): (Larval:Day 4, RNA in situ) PMID:19842183
- col1a1a (collagen, type I, alpha 1a): (Larval:Protruding-mouth, RNA in situ) PMID:30541770
- col22a1 (collagen, type XXII, alpha 1): (Larval:Protruding-mouth, RNA in situ) PMID:30541770
- mdga2a (MAM domain containing glycosylphosphatidylinositol anchor 2a): (Larval:Protruding-mouth, immunohistochemistry) PMID:25572423
- myf5 (myogenic factor 5): (Larval:Protruding-mouth, RNA in situ) PMID:19409884
- myha (myosin, heavy chain a): (Larval:Protruding-mouth, RNA in situ) PMID:24523292; (Hatching:Pec-fin, RNA in situ) PMID:24523292
- myhz2 (myosin, heavy polypeptide 2, fast muscle specific): (Hatching:Pec-fin, RNA in situ) PMID:24523292; (Larval:Protruding-mouth, RNA in situ) PMID:24523292
- myl2a (myosin, light chain 2a, regulatory, cardiac, slow): (Larval:Protruding-mouth, RNA in situ) PMID:29738878
- mylpfa (myosin light chain, phosphorylatable, fast skeletal muscle a): (Larval:Protruding-mouth, RNA in situ) PMID:21147088
- myod1 (myogenic differentiation 1): (Larval:Protruding-mouth, RNA in situ) PMID:26042028; (Hatching:Long-pec, RNA in situ) PMID:19409884
- myog (myogenin): (Hatching:Long-pec, RNA in situ) PMID:19409884
- six1b (SIX homeobox 1b): (Larval:Protruding-mouth, RNA in situ) PMID:19409884
- smyhc1 (slow myosin heavy chain 1): (Larval:Day 4, RNA in situ) PMID:18480160
- smyhc2 (slow myosin heavy chain 2): (Larval:Day 4, RNA in situ) PMID:18480160; (Larval:Protruding-mouth, RNA in situ) PMID:33958316
- thbs4b (thrombospondin 4b): (Larval:Protruding-mouth, immunohistochemistry) PMID:24941943
- tnnc1b (troponin C type 1b (slow)): (Larval:Day 4, RNA in situ) PMID:18480160
- tnni1b (troponin I type 1b (skeletal, slow)): (Larval:Day 4, RNA in situ) PMID:19602390; (Larval:Protruding-mouth, RNA in situ) PMID:19602390
- tnni4b.2 (troponin I4b, tandem duplicate 2): (Larval:Day 4, RNA in situ) PMID:19602390; (Larval:Protruding-mouth, RNA in situ) PMID:19602390
- ttn.2 (titin, tandem duplicate 2): (Larval:Protruding-mouth, RNA in situ) PMID:12397114

Further genes annotated to more specific terms (4):
actn1, msc, actn3a, homer1b

Identifier: ZFA:0007052
Synonyms: hyohyal
Parent terms: is a hyoid muscle
Child terms with annotated genes: abductor hyohyoid (3); inferior hyohyoid (5); adductor hyohyoid (9)
